Organism: Homo sapiens
Source: ChEA3 tissue library, hematopoietic
Content: genes co-expressed with the factor in samples of this tissue

Co-expressed genes (300):
OR7E7P, SOCS5P4, CTNND2, ZNF486, IGSF22, OR7A10, EVC, OR7E117P, HNRNPMP2, CH17-13I23.3, CDY7P, HMGA1P6, AC007919.19, RP11-466C23.5, NOL9, TMEM97P2, OR51B6, WBP11P1, RPL15P18, CTD-2381F24.1, SNX29, C1QTNF6, TSSK4, ASXL3, CCL28,
HYAL4, ZNF554, ZC4H2, HMGA1P3, RADX, EFNA4, HCAR1, FAM228B, SYT12, PRR19, MYO15A, ARMCX4, TRIM73, RP11-177B4.1, LRMDA, GPC5, RDH16, GPR161, ADGRG2, MOBP, EFCAB3, GNAL, TLCD2, GNRHR2, CCDC90B,
TSPAN10, CYP3A5, ACOT11, SLC22A25, MINAR2, SSTR2, ZFR2, RP11-111M22.2, IGHVII-30-43, RP11-402G3.4, IL12RB2, PMM2, ZNF382, SYTL2, DOCK8-AS1, BCAS4, RP11-386I23.1, NUBPL, TUBGCP5, USHBP1, CATSPERG, SCIN, PKD1L2, CHST6, CTB-167G5.6,
CA5A, WTIP, SLC26A11, KIFC3, TCF23, SOX13, DRAXIN, SLC14A2, GPR157, SYNPO2L, HSP90AA5P, RIMS2, PLPP2, CTTNBP2NL, SLC35E3, ERBB2, RP11-286N22.8, DACT3, UBTFL6, HMGN2P46, OPRD1, KCNA7, SLC1A6, STOML1, SPIRE2,
GLB1L3, FGF13, HTRA4, TACC2, CDKL5, SVOP, ADAMTSL3, SAG, RP11-219A15.1, ZBTB8A, LGALS4, TMEM45B, NR1I3, DENND2A, ATCAY, RPL29P22, CHST12, CSPG4P12, GSDMA, IYD, FAM221A, ZBTB8B, FAM9C, MDS2, GEMIN6,
POLK, GTF2IRD1, ATP10B, DISP2, MS4A10, AC098831.4, RP11-90O23.1, FITM2, NVL, ZNF716, KCNJ5, KCNJ6, ABCA9, KB-1980E6.2, RASEF, ADAMTS4, EMP2, PTGR2, RPAP2, ZNF385C, LRRC10, ASPA, SLC25A30, GREB1, KLB,
SCD5, SRRM4, MAS1, ZNF793, STMND1, SULT2A1, MIPOL1, GFOD2, TEX9, PCDHB1, ARHGAP28, RP11-153I24.5, ZNF713, METTL2B, RP11-114G11.3, RAB36, MRPS5, DGKG, HTR5A, AC074141.1, ZNF383, AKR1B15, RERG, CYP4F8, MYOM3,
GRM6, ADGRF1, NMNAT1, C4orf36, BCAM, IGHVII-23-1, RP11-762H8.2, PDE4C, TIPE3, GRIK2, TCTN1, EFCAB5, MOGAT3, VGLL3, CTB-159G17.3, RP11-455G16.1, MPLKIP, PCDHA10, SH2D3A, BICRA, AC107081.1, HINFP, IZUMO2, RBFOX3, P3H4,
MAST1, SCN3B, HAMP, INPP5B, POMT2, ZFP42, ZNF114, RP11-235E17.2, LCTL, IFT22, ZNF774, ZNF471, NOS2P3, KLRD1, ETFBKMT, GGT6, AIMP1, CACNA1A, ZNF200, CA6, SDHAF4, FBXO48, CCDC142, A1BG, ONECUT3,
APBA3, H2BC26, CHST9, ZCWPW2, NUGGC, TINCR, PYGM, LYPD5, APBA1, TMEM120B, UNC80, SLC51A, PRKN, AMD1P4, GDA, ZNF519, ZNF429, NWD1, CPLANE1, PRODH, AP4S1, RP11-536C10.3, PMS1, ATP6V0D2, SLFN12L,
MOCS3, RP11-295P9.13, INMT, NME7, SCRG1, DLG2, FAM219B, HTN1, CNDP1, NALCN, AC156455.2, GJC1, SLC46A1, AP3B1, PRR27, CDC20B, ZNF674, LIX1, CFAP221, GHR, CPT1C, C2orf81, CYP2B6, HAP1, TSLIG3C,
AC073072.1, ZNF843, MYORG, KLHL33, RFTN2, PPARG, FSD1, YWHAQP5, DENND2C, CFAP74, C5AR2, MAGI2, CTD-2298J14.1, KIAA1328, TSGA13, AC073065.3, CCDC198, MOCOS, AC008072.1, SH2D6, INTU, PPP1R13L, C6orf132, AVIL, RP11-44D5.1

Transcription factor: ZNF517 (zinc finger protein 517)
